Organism: Homo sapiens
Source: DisGeNET, all sources
Class: Disease or Syndrome

Score below 0.1, mostly text-mined (17):
APOA1, APOA2, APOE, LPAL2, APOC3, CYP7A1, CYP27A1, LIPC, LPA, LPL, MTR, PPARA, PPARG, TXNIP, SCAP, GPR162, ANGPTL3

Disease: obsolete Combined hyperlipidemia
UMLS: C2712907
